Organism: Homo sapiens
Source: ChEA3 tissue library, upper GI
Content: genes co-expressed with the factor in samples of this tissue

Co-expressed genes (300):
HOXD9, COL6A4P1, ZNF890P, KRT18P11, UCN2, PSPHP1, RPSAP3, RP11-61N20.3, DNAJA1P3, KRT9, ACTBP1, GJA3, POTEF, ATP5F1AP1, FOXM1, YWHAZP2, VAX2, YBX1P6, HOXD11, PFN1, PPIAP9, SH2D2A, SLC9A3P2, IQCJ-SCHIP1, KRT8P49,
KLK14, AL021546.6, NECAB2, TLX1, FSCN1, ULBP3, ANXA2P1, NEK2P4, XRCC6P2, EEF1A1P26, CHCHD2P8, SRP9P1, CHRNA9, ALX4, CCT6A, MYBL2, RP11-989E6.13, CCT5P2, YBX1P2, HMX1, EIF5A, GAPDHP71, EN1, TFAP2C, CCT5,
C1QL4, RP11-447H19.1, EGFR, NKX1-2, PKM, HNRNPA1P44, RP11-244F12.1, RP11-571M6.15, GNGT1, SSU72L5, HOXD13, TEX19, CGB8, UBQLN4P1, ACTG1P24, HSPD1, SSU72L2, SSTR5, SCD, MTX1LP, COL17A1, PSPH, KRT8P18, HNRNPA3P12, TOB2P1,
ABHD17AP4, VOPP1, KRT18P28, RPSAP76, GAPDHP65, HSPE1P3, SNRPFP1, TIGD3, PRSS23, HOXC13, CGB5, RP5-961K14.1, RP11-262H14.5, RPSAP17, RP11-540B6.2, FIBCD1, RP11-630I5.1, POTEKP, KRT8P13, KRT8P14, HK2P1, PAX7, CRYBB2, GART, RP11-146E13.5,
SLC25A5P5, SPANXC, EIF4A1P6, EEF1A1P16, HNRNPA1P26, AC005336.4, CHCHD2, GAPDHP69, GAPDHP38, GEMIN8P4, MYOF, RPL36AP45, ARTN, HNRNPA1P8, ADRA1B, YWHAG, HSPD1P5, CDH3, OLR1, HMGA1P1, CHCHD2P2, INHA, ACTBP2, RP11-500M8.7, KPNA2,
TSSK6, ALG1L6P, NRG1, RANP1, HOXD12, LHX3, NOLC1, ISG15, SAPCD2, HOXC10, SPANXA1, SPANXA2, KRT8P8, HDGF, KLK6, RP4-641G12.4, CAV1, PDIA3, SPANXD, RANGAP1, YBX1, KRT18P48, RANP6, OAS3, CDC25B,
GAPDHP21, HOXC9, POLD2P1, OR2V1, MARK2P10, XRCC6, KRT8P48, EOMES, TUBB2BP1, ACTG1P11, ACTG1P2, PRNP, PKMP5, ACTL8, ACTG1P19, AC097711.1, XRCC6P5, PAX2, EIF4H, FAM53A, VAV2, GAPDHP58, RP11-603B24.2, NSUN2, CYP24A1,
MATN3, WNT7B, UBE2SP1, AHCY, CTB-60B18.15, LDHA, ACTG1P15, RP11-5P18.10, PRPS1P2, SUMF2, KLK9, SENP3-EIF4A1, DUSP5P1, FASN, SCDP1, CATSPER1, PSME2P2, MT-CO1, KRT8P5, MT1E, HMGA1P8, TSSK5P, EIF4A1P7, NPM1P32, DARS2,
AC018641.7, YWHAZP4, UNC13D, RPL7AP58, NPSR1, RP11-34P13.16, IRAK1, TNFRSF12A, ANLN, MCM7, APOBEC3B, CTD-2033A16.2, GOLGA8K, SLC7A5, ESPNL, GOT2, UTP4, MSN, CEP55, EIF4A1P10, PADI3, RFWD3, RP11-550F7.1, KCNJ5-AS1, AC002985.3,
HSPE1-MOB4, G6PD, CRYBA2, DEFB126, RP11-166J22.1, TUBB4B, LPCAT1, FERMT1, GNRHR2P1, PLK1, DDX21, HSPA8P11, RHEBL1, GRIN2D, DAMA-236L13.20, RPL7AP7, RP3-323B6.1, VSTM5, TIMCCP1, FAM201B, GAPDHP29, GAPDHP25, TPX2, SETSIP, OXCT2,
ANXA2P3, CS, ITGA6, NUP210, RP11-565P22.6, TVP23C-CDRT4, BNIP3P11, CYP2F2P, ACTB, KHSRPP1, TPI1P2, CCT6P2, CTC-512J14.7, SLC3A2, PXN, CCT3, AC009502.1, GAPDH, MYH9, PKDREJ, HNRNPA3P10, IL38, AC078899.1, SNRPB, CTD-2313D3.1,
KRT18P65, LMNB1, KRT8P32, AEN, KRT8P7, POM121, CSE1L, ZNF488, LIMK1, RP11-815J4.7, BNC1, TAGLN2, P2RX5, RP11-216L13.21, RP11-69M1.3, STIP1, OR4N2, GATA3, ICE2P1, ALYREF, KRT17P3, HNRNPKP1, RPL4P1, SLC34A1, RP11-669B18.1

Transcription factor: LHX1 (LIM homeobox 1)
